Organism: Homo sapiens
Source: Probes & Drugs

Targets (7):
- ALDH1A1 (aldehyde dehydrogenase 1 family member A1): biochemical pActivity 4.6
- HPGD (15-hydroxyprostaglandin dehydrogenase): biochemical pActivity 4.75
- IMPA1 (inositol monophosphatase 1): biochemical pActivity 5.55
- KDM4E (lysine demethylase 4E): biochemical pActivity 4.4
- NPSR1 (neuropeptide S receptor 1): biochemical pActivity 8.1
- PKM (pyruvate kinase M1/2): biochemical pActivity 4.9
- SMN1 (survival of motor neuron 1, telomeric): biochemical pActivity 6.5

Compound: PD230572
